# ureteric bud morphogenesis

Organism: Homo sapiens
Source: Harmonizome dataset GO Biological Process Annotations 2025
Set type: biological process
Association: gene-biological process associations from curated gene annotations
Measurement: association by literature curation

The process in which the ureteric bud is generated and organized. (Gene Ontology, GO_0060675)

Genes (19):
BMP2, BMP4, CITED1, FGF13, GATA3, GDNF, HOXA11, HOXD11, MYC, NPNT, PAX2, PAX8, PRKD2, SALL1, SHH, SIX1, TCF21, WNT11, WT1

Link: http://amigo.geneontology.org/amigo/term/GO:0060675
